Organism: Homo sapiens
Source: Harmonizome dataset DISEASES Text-mining Gene-Disease Association Evidence Scores 2025
Set type: disease
Association: gene-disease associations from automated text-mining of biomedical literature
Measurement: association by text-mining

Genes (243):
STK11, CRP, CD34, KIT, ANO1, KIR2DL4, TEK, PECAM1, KDR, ALB, CDH5, BMPR1A, FLT1, FGF2, DLL4, CEACAM5, ANGPT1, ZNF185, PGF, FLT4, ATP12A, ATP4A, ANGPT2, MME, EFNB2,
PDGFB, VEGFC, PDGFRA, PRSS57, MRPL58, VEGFD, TIE1, PDGFRB, BCL6, HIF1A, FGF17, FGF7, FGF22, FGF18, VEGFB, FGF16, FGF6, FGF20, FGF10, FGF9, FGF4, FGF5, F2, FGF8, FGF3,
CXCL12, KRT7, FGF1, SMAD4, EPHB4, KRT20, TGFB1, CD4, CD5, F3, CD79A, ENG, ACE2, TNF, SYP, COL18A1, CDX2, NRP1, IL6, CXCR4, CHGA, SPECC1, BCL2, GPT, MTOR,
FGF13, ALK, VWF, GCG, PLG, PDGFC, FN1, SST, PTEN, TP53, NF1, CD8A, GAST, SERPING1, THBS1, PMS2, MUTYH, NTRK1, AKT1, MSH6, PTPRC, MYC, MSH2, EPHA1, MLH1,
NCAM1, MMP9, SDC1, IL1B, ANGPT4, CXCL8, EGF, PDPN, CCND1, CTNNB1, SH2D3A, BRAF, NRP2, PIK3CA, PIK3CD, JAG1, CALD1, IL10, IFNG, NR2F2, CFTR, PIK3CG, PIK3CB, CSF3, TYMP,
HGF, CCL2, PROM1, ICAM1, TNFRSF8, HBG1, PNLIP, AFP, DNTT, CD19, EGFL7, MUC6, ACE, ARNT, LOC102723407, LYVE1, MMP14, ENO2, UNC5B, NOS3, KRAS, TGM2, MMP2, IL4, VCAM1,
PDGFA, PROX1, SOX10, EPAS1, CD68, IL1A, CR1, SPN, IFNA13, VTN, ROBO4, IFNA2, IFNA1, IFNA16, IFNA10, IFNA14, IFNA21, IFNA7, IFNA8, IFNA6, IFNA5, IFNA17, TOR1A, IFNA4, FABP2,
PXDN, TGFBR1, MEFV, PAX5, PTPRB, PXDNL, ACVRL1, EGFR, NRARP, ACR, KNG1, COL4A3, SELE, CR2, RET, INS, SOX18, IGF1, SEMA3A, CDH1, SH2D3C, TJP1, CD38, PDGFD, EMCN,
TMPRSS2, SERPINA1, NOTCH4, PTGS2, MUC5AC, EPHA2, CD274, MAPK3, POLD1, PLAU, SERPINE1, CKM, FGFR1, APLNR, SRC, CALB2, NOTCH1, MUC2, CDH17, TGFA, NTHL1, CKB, MPO, GUCA2B, TLR4,
CSF2, SHH, CSRP1, CD44, CKMT2, OCLN, FAM174C, CKMT1B, EGLN1, GREM1, CDC42, POMC, AGT, EFNA2, MET, KITLG, EFNA1, APLN

Gene set: Intussusception
OMIM mapping confirmed by DO. [SN]. (Human Disease Ontology, DOID_8446)
